GO term: G protein-coupled glutamate receptor signaling pathway
Species: Mus musculus
Database: Gene Ontology annotations
Description: A G protein-coupled receptor signaling pathway initiated by glutamate binding to its receptor on the surface of a target cell, and ending with the regulation of a downstream cellular process.
Identifier: GO:0007216
Synonyms: G-protein coupled glutamate receptor signaling pathway; metabotropic glutamate receptor signaling pathway; metabotropic glutamate receptor signalling pathway
Parent terms: is a G protein-coupled receptor signaling pathway; is a glutamate receptor signaling pathway
Child terms with annotated genes: adenylate cyclase-inhibiting G protein-coupled glutamate receptor signaling pathway (9); phospholipase C-activating G protein-coupled glutamate receptor signaling pathway (4)
Aspect: biological process
Evidence codes: IBA biological aspect of ancestor; IEA electronic annotation; ISO sequence orthology; ISS sequence or structural similarity; TAS traceable author statement

Genes annotated directly (15):
- Fyn (Fyn proto-oncogene, Src family tyrosine kinase): involved in, IEA; ISO
- Grid2ip (glutamate receptor, ionotropic, delta 2 (Grid2) interacting protein 1): acts upstream of or within, TAS PMID:11826110
- Grik3 (glutamate receptor, ionotropic, kainate 3): involved in, IEA; ISO
- Grm1 (glutamate receptor, metabotropic 1): involved in, IBA
- Grm2 (glutamate receptor, metabotropic 2): acts upstream of or within, ISO | involved in, IBA; IEA; ISO
- Grm3 (glutamate receptor, metabotropic 3): acts upstream of or within, ISO | involved in, IBA; IEA; ISO
- Grm4 (glutamate receptor, metabotropic 4): involved in, IBA; ISO
- Grm5 (glutamate receptor, metabotropic 5): involved in, ISS; IBA; ISO
- Grm6 (glutamate receptor, metabotropic 6): involved in, ISS; IBA; IEA; ISO
- Grm7 (glutamate receptor, metabotropic 7): involved in, IBA
- Grm8 (glutamate receptor, metabotropic 8): involved in, IBA
- Homer1 (homer scaffolding protein 1): acts upstream of or within, TAS PMID:9808458 | involved in, IEA; IBA; ISO
- Homer2 (homer scaffolding protein 2): acts upstream of or within, TAS PMID:10493740 | involved in, IEA; IBA
- Homer3 (homer scaffolding protein 3): acts upstream of or within, TAS PMID:9808458 | involved in, IEA; IBA
- Trpm1 (transient receptor potential cation channel, subfamily M, member 1): involved in, ISS; ISO

Further genes annotated to more specific terms (2):
Gnaq, Ptger1
